# response to electrical stimulus involved in regulation of muscle adaptation

Organism: Gallus gallus
Source: Gene Ontology annotations
Aspect: biological process
Evidence codes: ISS sequence or structural similarity

Any process that results in a change in state or activity of a cell or an organism (in terms of movement, secretion, enzyme production, gene expression, etc.) as a result of an electrical stimulus. This process occurs as part of the regulation of muscle adaptation.

Genes annotated directly (1):
- MYOG (myogenin): involved in, ISS

Identifier: GO:0014878
Parent terms: is a response to electrical stimulus; part of regulation of muscle adaptation
